PPP1R17 (Homo sapiens): relations recorded in MSigDB transcription factor motif sets

PPP1R17 has its expression controlled by MYOD1; REPIN1; RFX1; TCF3; TFAP4.